Organism: Saccharomyces cerevisiae S288C
Source: Saccharomyces Genome Database phenotype annotations

Genes whose perturbation gives this phenotype (3):
- CQD1 (Cqd1p): null, classical genetics, altered distribution of coenzyme Q (ubiquinone); significant increase in the non-mitochondrial fract PMID:34362905
- CQD2 (Cqd2p): null, classical genetics, altered distribution of coenzyme Q (ubiquinone), with a significant increase in the mitochondrial fr PMID:34362905
- QCR8 (ubiquinol--cytochrome-c reductase subunit 8): null, classical genetics, increased mitochondrial accumulation of ubiquinone PMID:16597436

Phenotype: chemical compound accumulation: abnormal (ubiquinones)
Parent terms: is a chemical compound accumulation: abnormal
